Disease: juvenile cataract-microcornea-renal glucosuria syndrome
Species: Homo sapiens
Database: GenCC gene-disease validity submissions
Identifier: MONDO:0012786

Genes (1):
- SLC16A12 (solute carrier family 16 member 12): strong (autosomal dominant, Labcorp Genetics (formerly Invitae)) PMID:18304496 PMID:20181839; limited (unknown, Laboratory for Molecular Medicine); supportive (autosomal dominant, Orphanet) PMID:18304496; strong (autosomal dominant, PanelApp Australia) PMID:18304496 PMID:20181839; 1 more
